Organism: Mus musculus
Source: Enrichr library ENCODE Histone Modifications 2015 (part 2 of 2)
Set type: genes marked by a histone modification in a cell type, from ChIP-seq
Resource: http://genome.ucsc.edu/ENCODE/downloads.html

Genes, continued:
Mir31, Mir3100, Mir3101, Mir3102, Mir3103, Mir3107, Mir3108, Mir3112, Mir322, Mir330, Mir339, Mir345, Mir350, Mir351, Mir3572, Mir369, Mir377, Mir409, Mir410, Mir412, Mir431, Mir455, Mir466i, Mir467f, Mir494,
Mir496a, Mir497, Mir503, Mir505, Mir5114, Mir539, Mir541, Mir543, Mir666, Mir671, Mir674, Mir675, Mir679, Mir702, Mir704, Mir709, Mir770, Mir874, Mir877, Mir882, Mir93, Mirlet7a-1, Mirlet7d, Mirlet7f-1, Mirlet7f-2,
Mirlet7g, Mirlet7i, Mis18bp1, Mitd1, Mki67, Mknk1, Mknk2, Mllt1, Mlst8, Mm2pr, Mmp14, Mmp21, Mmp23, Mms22l, Mgat1, Mgat2, Mon1a, Mon1b, Morc2a, Morc3, Morf4l1-ps1, Mphosph10, Mppe1, Mprip, Mre11a,
Mrm2, Mrpl34, Mrpl35, Mrpl53, Mrpl58, Mms19, Msantd4, Msh2, Msh3, Msh4, Msh5, Msh6, Msl1, Msl2, Msmb, Msmo1, Msmp, Mss51, Mst1, Mt1, Mt2, Mta1, Mta2, Mta3, Mtarc1,
Mtbp, Mtch1, Psap, Mtch2, Mtcp1, Mtdh, Mterf1a, Mtf1, Mtf2, Mtg1, Mtg2, Mtmr10, Mtmr12, Mtmr14, Mtmr2, Mto1, Mtor, Mtr, Mtrf1l, Mtrr, Mtss1, Mtx1, Mtx2, Mtx3, Muc6, Mul1,
Mustn1, Mydgf, Myef2l, Mylip, Mylk3, Mylpf, Myo15a, Myo18a, Myo19, Myo1g, Myo9b, Naa38, Nadsyn1, Nagpa, Nanos1, NAT6, Ndufa10, Ndufa11, Ndufa12, Ndufa13, Ndufab1, Ndufaf1, Ndufaf2, Ndufaf3, Ndufaf7,
Ndufaf8, Ndufb10, Ndufb11, Ndufb3, Ndufs3, Necab3, Neil1, Neil3, Nek1, Nek11, Nek2, Nek3, Nek4, Nek6, Nek8, Nek9, Nemf, Nenf, Net1, Neto2, Neu1, Neu3, Neurl2, Neurl4, Nfe2,
Nfix, Nfkb2, Nfkbia, Nfkbid, Nfs1, Nfu1, Nfx1, Nfya, Nfyb, Ngdn, Ngly1, Ngrn, Nhlrc2, Nhlrc3, Nhlrc4, Nhp2, Niban3, Nif3l1, Ninl, Nip7, Nipa1, Nipa2, Nipal3, Nipsnap2, Nit1,
Nit2, Nlrc3, Nlrp6, Nlrx1, Nmb, Nmnat1, Nmnat3, Nnat, Noxo1, Nploc4, Nprl3, Nqo1, Nr1h2, Nr2c1, Nr2c2, Nr2f6, Nr3c1, Nrbf2, Nrde2, Nscme3l, Nsfl1c, Nsmce1, Nsmce2, Nt5dc2, Ntan1,
Ntmt1, Ntpcr, Nubp1, Nubp2, Nucks1, Nudcd1, Nudcd2, Nudcd3, Nudt12, Nudt17, Nudt18, Nudt19, Nudt21, Nudt22, Nup160, Nutf2, Nxf1, Nxt1, Oaz1-ps, Ocel1, Ociad1, Odc1, Ogfr, Opa3, Or51b4,
Or51b6, Orai1, Orai3, ORF61, Ormdl1, Ormdl2, Ormdl3, Osbpl2, Osbpl7, Osbpl8, Oscp1, Oser1, Osgep, Ostm1, Otulin, Ovca2, Oxa1l, Oxld1, Oxnad1, Pabir1, Pabpc1, Pabpc4, Pabpn1, Pacs1, Paf1,
Pak2, Pak4, Pak6, Pan3, Paox, Papola, Pard6a, Parg, Park7, Parl, Parn, Parp1, Parp16, Parp2, Parp9, Pars2, Particl, Parvb, Pask, Patl1, Patz1, Pbdc1, Pced1a, Pcgf1, Pcgf3,
Pcgf6, Pcid2, Pcif1, Pclaf, Pcnx3, Pcnx4, Pcp2, Pdap1, Pdcd6ip, Pde6g, Pdf, Pdia3, Pdpk1, Pdrg1, Pds5a, Pdxdc1, Pebp1, Peg13, Perm1, Pex39, Pfkfb1, Pfkfb2, Pgam1, Pgam2, Pgam5,
Pgap3, Pgbd1, Pgghg, Pgpep1, Phaf1, Pheta1, Pheta2, Phf10, Phf12, Phf13, Phf14, Phf19, Phf2, Phf23, Phf3, Phlpp2, Phospho1, Phospho2, Phpt1, Phrf1, Pias1, Pias2, Pias4, Pibf1, Pick1,
Piezo1, Pigbos1, Pigyl, Pip5k1a, Pip5k1b, Pip5k1c, Pip5kl1, Pithd1, Pitpnm1, Pitpnm2, Pitpnm2os1, Pkhd1l1, Pkig, Pklr, Pkn2, Pla2g6, Platr14, Pld3, Pld6, Plek2, Plekha3, Plekha4, Plekhf2, Plekhg5, Plekhj1,
Plekhm1, Plekhm2, Plekhn1, Plekho2, Plpp1, Plpp2, Plpp5, Plrg1, Plscr3, Plxnb1, Pnisr, Pnldc1, Pnma1, Poc1a, Poc1b, Pofut1, Pofut2, Poglut1, Poglut2, Polr1g, Polr2c, Polr2e, Polr3gl, Pomgnt1, Pop1,
Pop7, Ppa1, Ppan, Ppat, Ppcs, Ppdpf, Ppia, Ppib, Ppid, Ppie, Ppif, Ppifos, Ppig, Ppih, Ppil1, Ppil2, Ppil3, Ppil4, Ppil6, Ppip5k1, Ppip5k2, Ppm1a, Ppm1b, Ppm1d, Ppm1f,
Ppm1g, Ppm1m, Ppme1, Ppp1ca, Ppp1cc, Ppp1r18, Ppp1r2, Ppp1r2-ps3, Ppp1r7, Ppp1r8, Ppp2ca, Ppp2cb, Ppp3cb, Ppp4r1, Ppp4r1l-ps, Ppp4r2, Ppt2, Ppwd1, Pram1, Prc1, Prcc, Prcp, Preb, Prkar1a, Prkar2b,
Prkd2, Prkdc, Prkrip1, Prmt1, Prmt2ip, Prmt3, Prmt5, Prmt7, Prnp, Prob1, Prorp, Prox2, Prr11, Prr12, Prr13, Prr14, Prr22, Prr7, Prrc2a, Prrc2b, Prrc2c, Prrg2, Prrt2, Prss22, Prss48,
Prss53, Psd3, Psd4, Psenen, Pskh1, Psma1, Psma2, Psma3, Psma4, Psma5, Psma7, Psmb1, Psmb2, Psmb3, Psmb4, Psmb5, Psmb6, Psmb7, Psmc1, Psmc2, Psmc3, Psmc4, Psmc5, Psmc6, Psmd1,
Psmd14, Psmd2, Psmd3, Psmd4, Psmd5, Psmd6, Psmd7, Psmd8, Psmd9, Psme1, Psme2, Psme3, Psmf1, Psmg1, Psmg2, Psmg3, Psors1c2, Pspc1, Psph, Pspn, Pstk, Ptcd1, Ptov1, Ptp4a1, Ptp4a2,
Ptpa, Ptpn2, Ptpn6, Ptpn7, Ptpra, Ptprcap, Ptprv, Ptrhd1, Purg, Pwwp3a, Pygo2, Qars1, Qng1, Qpctl, Qtman, R3hcc1, R3hcc1l, R3hdm1, R3hdm2, R3hdm4, Rab25, Rab3gap1, Rab3gap2, Rab40c, Rabep2,
Rabepk, Rabggta, Rabggtb, Racgap1, Rad23a, Ralbp1, Ralgapb, Ranbp10, Rasl10a, Rassf8, Rbis, Rbm10, Rbm14, Rbm15, Rbm15b, Rbm17, Rbm18, Rbm19, Rbm22, Rbm25, Rbm26, Rbm27, Rbm28, Rbm33, Rbm34,
Rbm38, Rbm39, Rbm41, Rbm42, Rbm43, Rbm45, Rbm48, Rbm4b, Rbm8a, Rbmx2, Pan2, Rdh5, Reep2, Reep3, Reep4, Reep5, Reep6, Rell2, Reln, Rep15, Rex1bd, Rfxank, Rian, Ric8a, Rilp,
Rin1, Rinl, Rit1, Rlf, Rmnd1, Rmnd5b, Rnase1, Rnase6, Rnaseh2a, Rnasek, Rnasel, Rnd2, Rnf113a2, Zfp36, Rnf151, Rnf214, Rnf215, Rnf216, Rnf225, Rnf7, Rnft1, Rngtt, Rom1, Romo1, Rpa1,
Rpa3, Rpf1, Rpf2, Rpia, Rpl10, Rpl11, Rpl12, Rpl13, Rpl14, Rpl15, Rpl17, Rpl18, Rpl19, Rpl21, Rpl22, Rpl23, Rpl24, Rpl26, Rpl27, Rpl28, Rpl29, Rpl30, Rpl31, Rpl32, Rpl34,
Rpl35, Rpl36, Rpl37, Rpl38, Rpl39, Rpl4, Rpl41, Rpl7a, Rplp0, Rplp1, Rplp2, Rplp2-ps1, Rpp21, Rpp25l, Rprd1a, Rprd1b, Rps15, Rps15a-ps4, Rps15a-ps6, Rps2, Rps27rt, Rptoros, Rraga, Rragc, Rrbp1,
Rrh, Rrm2, Rsph9, Rsrc2, Rsrp1, Rtcb, Rusc1, Rwdd2a, Rwdd4a, Saal1, Sac3d1, Sae1, Samhd1, Sap30l, Sapcd1, Sapcd2, Sar1a, Sarm1, Sarnp, Sars2, Sart1, Sart3, Sass6, Saxo2, Saxo6,
Scaf11, Scamp4, Scaper, Scarb1, Scarf1, Scarna3b, Scd2, Scn1b, Scpep1, Scyl1, Scyl2, Scyl3, Sdf2l1, Sdhaf1, Sdhaf2, Sdhaf4, Sdhd, Sebox, Sec11a, Sec13, Sec61b, Sec61g, Sec62, Secisbp2, Selenoh,
Sema4b, Septin1, Setd2, Setd3, Setd5, Setd6, Sf3a3, Sap130, Sft2d3, Sfxn4, Sgo1, Sh2b1, Sh2b3, Sh2d5, Sh3bgrl3, Sh3d19, Sh3glb1, Sh3glb2, Sharpin, Shfl, Shprh, Siah1a, Siah1b, Sidt2, Sigmar1,
Sipa1, Sipa1l2, Sir2l1, Siral2, Sirt5, Ska1, Skic2, Skic3, Skp1, Sla2, Slbp, Slc15a4, Slc16a1, Slc16a3, Slc16a4, Slc16a6, Slc17a5, Slc17a9, Slc18a1, Slc22a13b, Slc22a20, Slc22a21, Slc22a23, Slc23a3, Slc25a10,
Slc25a11, Slc25a12, Slc25a13, Slc25a16, Slc25a17, Slc25a18, Slc25a19, Slc25a2, Slc25a21, Slc25a22, Slc25a23, Slc25a25, Slc25a28, Slc25a29, Slc25a32, Slc25a34, Slc25a36, Slc25a37, Slc25a38, Slc25a39, Slc25a40, Slc25a42, Slc25a44, Slc25a45, Slc25a46,
Slc25a51, Slc29a1, Slc2a9, Slc30a1, Slc30a10, Slc30a5, Slc30a7, Slc30a9, Slc31a1, Slc35g3, Slc39a3, Slc3a1, Slc3a2, Slc46a3, Slc48a1, Slc4a1, Slc51a, Slc5a3, Slc5a5, Slc66a2, Slc6a9, Slc7a6os, Slfn3, Sltm, Slu7,
Slx1b, Slx4, Slx4ip, Smarcd1, Smarcd2, Smarce1, Smc2, Smc3, Smc4, Smc5, Smc6, Smdt1, Smg1, Smg5, Smg6, Smg7, Smg8, Smg9, Smim1, Smim12, Smim13, Smim15, Smim18, Smim20, Smim26,
Smim3, Smim41, Smim5, Smim7, Smox, Smu1, Smyd4, Snap23, Snap29, Snap47, Snca, Snd1, Snf8, Snhg16, Snhg3, Snhg9, Snora15, Snora16a, Snora17, Snora19, Snora20, Snora21, Snora23, Snora24, Snora26,
Snora28, Snora2b, Snora30, Snora31, Snora33, Snora34, Snora41, Snora43, Snora44, Snora52, Snora5c, Snora61, Snora62, Snora64, Snora65, Snora68, Snora69, Snora70, Snora74a, Snora75, Snora78, Snora7a, Snora81, Snord11, Snord12,
Snord16a, Snord22, Snord23, Snord35b, Snord42a, Snord4a, Snord52, Snord53, Snord57, Snord66, Snord68, Snord7, Snord73b, Snord83b, Snord88a, Snord88c, Snord91a, Snord96a, Snrnp200, Snrpd1, Snrpd2, Snrpd3, Snu13, Snw1, Snx1,
Snx18, Snx3, Snx5, Soat2, Acat2, Socs3, Socs4, Socs6, Socs7, Sod1, Sod2, Sord, Sort1, Sos1, Sp3, Spaca4, Spata13, Spata24, Spata25, Spata2l, Spata31d1d, Spata32, Spata33, Spcs1, Spcs2, Spcs3,
Specc1, Spg7, Sphk1, Sphk2, Spib, Spidr, Spmip1, Spmip10, Spmip11, Spop, Sppl2a, Sppl2b, Spring1, Sptb, Sptbn4, Spty2d1, Srd5a1, Srd5a3, Add1, Srp14, Srsf11, Srsf3, Srxn1, Sstr2, Ssx2ip,
St3gal1, St3gal2, St3gal3, St3gal4, St3gal5, St6galnac3, St6galnac4, St6galnac6, St7, Stambp, Steap3, Stkld1, Stmn1, Stmn1-rs1, Stmp1, STRA13, Strada, Stradb, STXBP3A, Sult1a1, Sult5a1, Sumf2, Sumo1, Sumo2, Sumo3,
Supt4b, Supt5, Supt6, Syf2, Syne3, Syne4, Syngr1, Syngr2, Syngr3, Syngr4, Synj1, Synrg, Szrd1, Tacc1, Tacc3, Taco1, Taf6l, Tagln, Tal1, Tango2, Tapbp, Tarbp1, Tars1, Tars3, Tas1r1,
Tas1r3, Tasor, Tbc1d10a, Tbc1d10b, Tbc1d10c, Tbcb, Tbcc, Tbcd, Tbce, Tbk1, Tbl2, Tbl3, Tbr1, Tbrg4, Tbx10, Tbx6, Tbxa2r, Tcap, Tceal8, Tceanc2, Tcf3, Tchp, Tcp1, Tcta, Tdg-ps2,
Tdp1, Tdp2, Tdrd7, Tecr, Tedc1, Tedc2, Tefm, Ten1, Tent5a, Tent5c, Tent5d, Terc, Tet3, Tex2, Tex261, Tex9, Tfam, Tfb1m, Tfb2m, Tfcp2, Tfdp1, Tfg, Tfip11, Tfpi, Tfpt,
Tgfb1, Thap11, Thg1l, Thumpd1, Thumpd2, Thumpd3, Ticam1, Timm10, Timm10b, Timm13, Timm21, Timm22, Timm23, Timm44, Timm50, Timm8b, Timmdc1, Tk1, Tkt, Tlcd1, Tlcd2, Tm2d2, Tm2d3, Tm6sf2, Tmcc2,
Tmco1, Tmco6, Tmem116, Tmem120b, Tmem125, Tmem126a, Tmem126b, Tmem131l, Tmem14c, Tmem150a, Tmem161a, Tmem167b, Tmem170, Tmem176a, Tmem176b, Tmem179b, Tmem181b-ps, Tmem183a, Tmem184a, Tmem185b, Tmem204, Tmem248, Tmem253, Tmem256, Tmem41a,
Tmem63b, Tmem79, Tmem80, Tmem9, Tmem94, Tmod4, Tmprss12, Tmt1a, Tmtc3, Tmub1, Tmub2, Tnfaip2, Tnk2os, Tnks2, Tom1l1, Tomm5, Tomm6, Tomm7, Tonsl, Tor1aip1, Tor1aip2, Tpcn1, Tpr, Tprg1l, Tpst2,
Trak1, Trappc1, Trappc10, Trappc11, Trappc12, Trappc2l, Trappc6b, Treml2, Treml4, Triap1, Trim17, Trim44, Trim56, Trim7, Trmo, Trmt1, Trmt5, Trmt6, Trmu, Trnt1, Troap, Trp53, Tsacc, Tsc1, Tsn,
Tsnaxip1, Tspan14, Tspan15, Tspan31, Tspan32, Tspan33, Tspo, Tspo2, Tspyl3, Tsr1, Tsr2, Tsr3, Tst, Tstd1, Ttk, Ttc1, Ttc13, Ttc14, Ttc17, Ttc19, Ttc21a, Ttc27, Ttc28, Ttc3, Ttc33,
Ttc36, Ttc39a, Ttc4, Ttc5, Ttc7, Ttc9c, Ttf1, Ttf2, Tti1, Tti2, Ttyh2, Ttyh3, Tubb2a-ps2, Tubb5, Tubgcp2, Tubgcp3, Tubgcp4, Tubgcp5, Tubgcp6, Tufm, Tug1, Tusc2, Tut1, Twf1, Twf2,
Twsg1, Txlna, Txnl4a, Txnl4b, Txnrd2, U05342, U2af1l4, Ubap1, Ubap1l, Ubap2, Ubb, Ubb-ps, Ubc, Ube2a, Ube2b, Ube2c, Ube2f, Ube2h, Ube2i, Ube2k, Ube2m, Ube2n, Ube2o, Ube2s, Ube2t,
Ube2v1, Ube2z, Ube3b, Ube3c, Ube4a, Ubfd1, Ubiad1, Ubl4a, Ubn1, Ubox5, Ubp1, Ubqln2, Ubr1, Ubr4, Ubr5, Ubr7, Uchl4, Ucp2, Uevld, Ufc1, Ufl1, Ufm1, Ugcg, Uggt1, Unc45a,
Unc50, Unc5cl, Unk, Unkl, Upf1, Uqcc1, Uqcc5, Uqcr10, Uqcr11, Uqcrc1, Uqcrc2, Uqcrfs1, Urgcp, Urm1, Urod, Uros, Usb1, Use1, Usf2, Usf3, Usp10, Usp11, Usp14, Usp15, Usp16,
Usp19, Usp20, Usp21, Usp24, Usp25, Usp28, Usp31, Usp32, Usp33, Usp34, Usp36, Usp38, Usp39, Usp45, Usp46, Usp48, Usp49, Usp6nl, Utp11, Utp14a, Utp25, Utrn, Uxs1, Vamp2, Vamp3,
Vamp5, Vamp8, Vapb, Vars1, Vasn, Vcf1, Vcpip1, Vdac1, Vdac2, Vdac3, Vegfb, Vipas39, Vkorc1, Vmn2r29, Vps11, Vps16, Vps18, Vps25, Vps26c, Vps28, Vps33a, Vps33b, Vps35, Vps37a, Vps37b,
Vps37c, Vps39, Vps45, Vps4a, Blm, Vps51, Vps52, Vps53, Vps72, Vrk1, Vrk2, Vrk3, Vti1a, Vti1b, Vtn, Washc1, Wbp1, Wdr1, Wdr20, Wdr20rt, Wdr3, Wdr4, Wdr45b, Wdr5, Wdr6,
Wdr7, Wee1, Wfikkn1, Whamm, Wiz, Wrap73, Wrn, Wrnip1, Wtap, Wwp1, Wwp2, Xbp1, Xk, Xpa, Xpc, Xrcc1, Xrcc2, Xrcc3, Xrcc5, Xrcc6, Xrra1, Yae1d1, Yipf1, Yipf2, Yipf3,
Yipf4, Yipf5, Yipf6, Ykt6, Ylpm1, Yod1, Ypel3, Ythdc1, Ythdc2, Ythdf1, Ythdf2, Yy1, Yy2, Zbed4, Zbed6, Zbtb1, Zbtb12, Zbtb2, Zbtb22, Zbtb3, Zbtb42, Zbtb47, Zbtb5, Zbtb6, Zbtb8os,
Zbtb9, Zc2hc1b, Zc3h10, Zc3h3, Zc3h4, Zcchc10, Zcchc17, Zcchc3, Zcchc9, Zdhhc3, Zdhhc4, Zdhhc5, Zdhhc6, Zdhhc7, Zdhhc8, Zfa-ps, Zfc3h1, Zfhx2os, Zfp217, Zfp280b, Zfp280d, Zfp36l1, Zfp36l2, Zfp524, Zfp526,
Zfp551, Zfp553, Zfp568, Zfp574, Zfp579, Zfp583, Zfp592, Zfp593, Zfp593os, Zfp595, Zfp597, Zfp598, Zfp599, Zfp605, Zfp606, Zfp607a, Zfp617, Zfp622, Zfp623, Zfp628, Zfp629, Zfp637, Zfp639, Zfp644, Zfp646,
Zfp652, Zfp653, Zfp654, Zfp655, Zfp664, Zfp667, Zfp668, Zfp672, Zfp687, Zfp688, Zfp689, Zfp691, Zfp692, Zfp696, Zfp703, Zfp706, Zfp708, Zfp709, Zfp715, Zfp719, Zfp72, Zfp74, Zfp740, Zfp746, Zfp747,
Zfp747l1, Zfp748, Zfp750, Zfp758, Zfp760, Zfp764, Zfp764l1, Zfp768, Zfp771, Zfp775, Zfp78, Zfp780b, Zfp784, Zfp788, Zfp790, Zfp800, Zfp808, Zfp821, Zfp830, Zfp865, Zfp866, Zfp867, Zfp868, Zfp869, Zfp871,
Zfp930, Zfp932, Zfp933, Zfp934, Zfp935, Zfp940, Zfp944, Zfp948, Zfp949, Zfp954, Zfp955a, Zfp956, Zfp958, Zfp959, Zfp961, Zfp963, Zfp982, Zfr, Zkscan4, Zmiz2, Znf41-ps, Zranb1, Zranb2, Zranb3, Zrsr2,
Zrsr2-ps1, Zw10, Zwilch, Zwint, Zxda, Zxdb, Zxdc

Set: H3K36me3 erythroblast mm9
